sideroblastic anemia 5
Homo sapiens, Rat Genome Database disease ontology annotations

A sideroblastic anemia that is characterized by abnormal iron accumulation in the mitochondria or erythroid cells that has material basis in compound heterozygous mutation in the HSCB gene on chromosome 22q12.

Identifier: DOID:0061007
Synonyms: SIDBA5
Parent terms: is a autosomal recessive disease; is a sideroblastic anemia
Evidence codes: IAGP association of genotype and phenotype

Genes annotated directly (1):
- HSCB (HscB mitochondrial iron-sulfur cluster cochaperone): IAGP from ClinVar; IAGP from OMIM; IAGP from ClinVar PMID:25741868
